Gene set: LINC00836
Species: Homo sapiens
Database: Enrichr library lncHUB lncRNA Co-Expression
Set type: genes whose expression correlates most with the named gene across public RNA-seq samples
Resource: https://amp.pharm.mssm.edu/lnchub/

Genes (100):
NKAIN4 SYTL4 MTSS2 IL9 DENND5A PDE4DIP LIX1 GPR75 ATP6V1G2 CADM2 MTURN ADCYAP1R1 RFX4 TMOD2 CLASP2 DTNA SMOC1 TSC22D4 SCD5 ASB3 NCAM1 FRMD5 DCLK2 RND2 IQCK
P2RY12 ADCY2 PEA15 APC2 BAALC SPARCL1 SNN IL17D GALNT13 SMIM45 GPRC5B HEPN1 AHCYL1 FRMPD3 PCDH15 KIF1B TTYH1 KCNJ10 HEPACAM CTNND2 FMN2 ENHO NDRG2 FEZ1 SCHIP1
KLHL32 MAPT PLEKHB1 ALDOC PMP2 LASP1NB CASTOR3P PHYHIPL LSAMP PPP2R2B RFTN2 RASL10A SCG3 CACNG7 THRA CDH20 GRIK4 ETNPPL FAM168A KCNN3 GPM6B ADCY8 SYT11 RAB41 FAM107A
NTRK2 CLIP3 QKI MRO GPM6A JAM2 MIR9-1HG OPHN1 SLC25A48 TJP2 SLCO1A2 LUZP2 SLC25A53 DAAM2 PHLPP1 FUT9 GRIA3 GFAP OLIG2 WASF3 FAM181B AMER2 GRIA4 PCYT1B SALL2
